AUTS2 (Homo sapiens): relations recorded in MSigDB transcription factor motif sets

AUTS2 has its expression controlled by DBP; GATA4; MAZ; MYOD1; NR3C1; PAX4; RREB1; SOX5; TCF3.